Organism: Candida albicans SC5314
Source: Gene Ontology annotations
Aspect: molecular function
Evidence codes: IEA electronic annotation; ISS sequence or structural similarity

Genes annotated directly (1):
- FAS1 (tetrafunctional fatty acid synthase subunit): enables, IEA; ISS PMID:8088535

GO term: enoyl-[acyl-carrier-protein] reductase (NADH) activity
Catalysis of the reaction: a 2,3-saturated acyl-[ACP] + NAD+ = a (2E)-enoyl-[ACP] + H+ + NADH.
Identifier: GO:0004318
Parent terms: is a enoyl-[acyl-carrier-protein] reductase [NAD(P)H] activity
